Organism: Homo sapiens
Source: Harmonizome dataset DISEASES Text-mining Gene-Disease Association Evidence Scores
Set type: disease
Association: gene-disease associations from automated text-mining of biomedical literature
Measurement: association by text-mining

Genes (141):
DNAI7 IRAG2 LMNTD1 C18orf54 SAMD14 POLM ENO2 TSC22D1 MLANA ZMYND10 FAT4 CHGA HOXB9 POLI CD34 ALDH1A1 F8 CYP2A6 INF2 NKX2-1 GRP LGALS8 CYP2A13 PROS2P GPANK1
SYP POMC KRAS S100A11 CALD1 SAT1 KRT13 TP53 PLK2 TOB1 BSG MITF MCF2 PCNA IL24 NMU RHAG CNN1 CD6 SST SMUG1 PRIMA1 TFG ALOX5 KRT5
PPY PDYN DCC RARA S100A7 SOCS1 PTGDR PROX1 IRAK1 AKR1C3 CALCA HBA1 BAG1 WIPF2 NCOA1 HBA2 H2AC20 H2AC19 H2AC18 CA3 ETV4 LIG4 PDPN CPB1 AFP
NCAM1 MYCL TFF3 PPARD CCNE1 SERPIND1 AQP1 HAND1 EGFR TBP SFTPC CD68 LPO TFE3 EPHX1 AKT1 TRAF6 ATP2C1 OGG1 ZHX2 TAGLN PROM1 MAEA SCGB1A1 PGRMC1
SCN10A GSTT4 GSTT1 LAP3 MMP2 KRT7 NR1I2 PTHLH HSPA8 HRAS XPA AVP IDS BCL2 FLT1 APP CDKN2B MMP9 ETS1 LGALS1 FHIT CA9 PTH EPOR TFPI
RASSF1 CD44 STAT3 BDNF TBX1 ADM STK11 GAST CYP1A2 TNC CDC42 CALB2 NT5E FASN NGFR ACTB

Set: respiratory system benign neoplasm
An organ system benign neoplasm that is located_in the respiratory system which extends from the nasal sinuses to the diaphragm. (Human Disease Ontology, DOID_0050621)
